Organism: Gallus gallus
Source: Gene Ontology annotations
Aspect: biological process
Evidence codes: IBA biological aspect of ancestor; IEA electronic annotation

Genes annotated directly (6):
- CALM1 (calmodulin 1): involved in, IBA; IEA
- CALM2 (calmodulin 2): involved in, IBA
- CALML3 (calmodulin like 3): involved in, IBA
- PPP3CA (protein phosphatase 3, catalytic subunit, alpha isozyme): involved in, IEA
- PPP3CB (protein phosphatase 3 catalytic subunit beta): involved in, IEA
- PPP3R1 (protein phosphatase 3 regulatory subunit B, alpha): involved in, IBA

Further genes annotated to more specific terms (6):
- NFATC3 (nuclear factor of activated T-cells 3)
- NFAT5 (nuclear factor of activated T-cells 5)
- A0A3Q3ASC7
- NFATC2 (nuclear factor of activated T-cells 2)
- ADGRB2 (adhesion G protein-coupled receptor B2)
- NFATC1 (nuclear factor of activated T-cells 1)

GO term: calcineurin-mediated signaling
Any intracellular signal transduction in which the signal is passed on within the cell by activation of a transcription factor as a consequence of dephosphorylation by Ca(2+)-activated calcineurin. The process begins with calcium-dependent activation of the phosphatase calcineurin. Calcineurin is a calcium- and calmodulin-dependent serine/threonine protein phosphatase with a conserved function in eukaryotic species from yeast to humans. In yeast and fungi, calcineurin regulates stress signaling and cell cycle, and sporulation and virulence in pathogenic fungi. In metazoans, calcineurin is involved in cell commitment, organogenesis and organ development and immune function of T-lymphocytes. By a conserved mechanism, calcineurin phosphatase activates fungal Crz1 and mammalian NFATc by dephosphorylation and translocation of these transcription factors to the nucleus to regulate gene expression.
Identifier: GO:0097720
Synonyms: calcineurin-mediated signalling
Parent terms: is a calcium-mediated signaling
Child terms with annotated genes: calcineurin-NFAT signaling cascade (7)
